Mast cell, skin
Homo sapiens, Human Reference Atlas ASCT+B tables

Located in: dermal papilla; Subcutaneous
Organ: skin
References: PMID:29431209; DOI: 10.1016/S1081-1206(10)62853-0; https://doi.org/10.1111/imr.12639; PMID:7682764; No DOI

Protein markers (3):
- C-C motif chemokine receptor 3
- ENPP3 (ectonucleotide pyrophosphatase/phosphodiesterase 3)
- KIT proto-oncogene, receptor tyrosine kinase
